Organism: Mus musculus
Source: MSigDB 2026.2.Mm, Mammalian Phenotype Ontology

Members (36):
- Aida (axin interactor, dorsalization associated)
- Akr1b7 (aldo-keto reductase family 1, member B7)
- C2cd5 (C2 calcium-dependent domain containing 5)
- Ces1d (carboxylesterase 1D)
- Ces1g (carboxylesterase 1G)
- Cmklr2 (chemerin chemokine-like receptor 2)
- Coprs (coordinator of PRMT5, differentiation stimulator)
- Cyp4x1 (cytochrome P450, family 4, subfamily x, polypeptide 1)
- Eepd1 (endonuclease/exonuclease/phosphatase family domain containing 1)
- Ehd2 (EH-domain containing 2)
- Esr1 (estrogen receptor 1 (alpha))
- Fcor (Foxo1 corepressor)
- Ffar4 (free fatty acid receptor 4)
- Fgf21 (fibroblast growth factor 21)
- Fgl1 (fibrinogen-like protein 1)
- Hdc (histidine decarboxylase)
- Lep (leptin)
- Lepr (leptin receptor)
- Mc3r (melanocortin 3 receptor)
- Mrap2 (melanocortin 2 receptor accessory protein 2)
- Nos3 (nitric oxide synthase 3, endothelial cell)
- Oma1 (OMA1 zinc metallopeptidase)
- Pik3c2a (phosphatidylinositol-4-phosphate 3-kinase catalytic subunit type 2 alpha)
- Plscr3 (phospholipid scramblase 3)
- Pnliprp1 (pancreatic lipase related protein 1)
- Pon3 (paraoxonase 3)
- Ppargc1b (peroxisome proliferative activated receptor, gamma, coactivator 1 beta)
- Prdx3 (peroxiredoxin 3)
- Prkag2 (protein kinase, AMP-activated, gamma 2 non-catalytic subunit)
- Saa3 (serum amyloid A 3)
- Selenov (selenoprotein V)
- Serpina3c (serine (or cysteine) peptidase inhibitor, clade A, member 3C)
- Sik2 (salt inducible kinase 2)
- Snap25 (synaptosomal-associated protein 25)
- Tbc1d4 (TBC1 domain family, member 4)
- Wdr13 (WD repeat domain 13)

Set: MP_INCREASED_WHITE_FAT_CELL_SIZE
increase in the size of fat cells with light coloration and few mitochondria
Exact source: MP:0009118
